GeneRIF Biological Term Annotations
Organism: Homo sapiens
Source: Harmonizome
Statements describing functions of genes distilled from biomedical publications

CRHR1, CRHR2, FKBP5, NR3C2, SLC6A4 (neglect)
ADAM12, LGALS13, PAPPA (pp13)
KCNQ2, KCNQ3 (phosh1)
MDM2, PIAS3, TP53 (p53pias3)
AR, HTR1A, SLC2A9 (phobia)
AKR1B1, RPIA, RUNX2, SORD (polyol)
KAT5, SRCAP, TRRAP, VPS72 (yl1)
APP, CYP2C19 (lansoprazole; A sulfoxide that has formula C16H14F3N3O2S. (Chemical Entities of Biological Interest Ontology, CHEBI_6375))
GLI3, HOXA@, SHH (polysyndactyly; Polysyndactyly or PPD4 is a form of preaxial polydactyly of fingers (see this term), a limb malformation syndrome, characterized by the presence of a thumb showing the mildest degree of duplication, being broad, bifid or with radially deviated distal phalanx. Syndactyly of various degrees of third-and-fourth fingers is occasionally present. (Orphanet Rare Disease Ontology, Orphanet_93338))
CLCNKA, CLCNKB (benzofuran)
BRAF, MAPK1, MAPK3 (meki)
KDM1A, L3MBTL1, L3MBTL2, PAK4, SCML2, SFMBT1 (mbt)
ABCB1, CYP2C19, LRP6 (pantoprazole; A member of the class of benzimidazoles that is 1H-benzimidazole substituted by a difluoromethoxy group at position 5 and a [(3,4-dimethoxypyridin-2-yl)methyl]sulfinyl group at position 2. (Chemical Entities of Biological Interest Ontology, CHEBI_7915))
PIN1, PTPN12 (s571)
FZD4, LRP5 (ph69y)
ACE, CYP11B2, NR3C2, PON3 (spironolactone; A steroid lactone that is 17alpha-pregn-4-ene-21,17-carbolactone substituted by an oxo group at position 3 and an alpha-acetylsulfanyl group at position 7. (Chemical Entities of Biological Interest Ontology, CHEBI_9241))
SYNE1, SYNE2 (emery)
C3, IL6, TGFB1 (cvf)
FOS, JUN, PIN1 (isomerizing)
AKT1, FOXO1, KIT, PAX3, PDGFRA (pkc412)
AR, IL6, IL6R, IL6ST (castleman)
BRF1, MAPKAPK2 (s54)
ABCB1, ABCG2, DNMT3A, PDCD5 (idarubicin; An anthracycline antibiotic that has formula C26H27NO9. (Chemical Entities of Biological Interest Ontology, CHEBI_42068))
CRP, IL6, LPL, MEFV, PPARG (abdomen; 1: The part of the body between the thorax and the pelvis; also: the cavity of this part of the trunk containing the chief viscera. 2: The posterior section of the body behind the thorax in an arthropod. (BRENDA Tissue and Enzyme Source Ontology, BTO_0000020))
UGT1A, UGT1A1 (gilbert)
AGO2, DCLRE1C, DIS3, DIS3L, EXO1, FEN1 (endonucleolytic)
CD207, PROM1 (birbeck)
IFNA2, MKNK2, VHL (mnk2)
PDE2A, PEX19 (pmp)
CPOX, EGFR, ERBB2, HMBS, UROD, UROS (uroporphyrinogen)
